Transcription factor: TP53 (tumor protein p53)
Organism: Homo sapiens
Source: ChEA3, ReMap ChIP-seq library
Content: genes near the strongest ChIP-seq peaks of the factor, merged over experiments

Putative targets (1452):
MT-TG, MT-ND3, MT-CO3, MT-ATP6, MT-ATP8, MT-TK, MT-TR, MT-ND4L, MT-CO2, MT-TD, MT-TS1, MT-ND4, MT-CO1, MT-TY, MT-TC, MT-TN, MT-TA, MT-TW, MT-ND2, MT-TM, MT-TQ, MT-TI, MT-TH, MT-TS2, MT-TL2,
MT-ND5, MT-ND1, MT-TL1, MT-RNR2, MT-TV, MT-ND6, MT-TE, MT-CYB, MT-RNR1, MT-TF, MT-TT, MT-TP, CDKN1A, PANDAR, NEAT1, GDF15, BBC3, MIR661, MIR3189, MIR3190, EPHA2, MDM2, RAB44, LRRC25, PLK3,
PHLDA3, COL1A1, MIR612, DYNLT4, BTBD19, BEST4, WRAP53, DDIT4-AS1, CCDC9, TP53, LIF, DDIT4, TRIM55, FRMD8, BAX, LIF-AS1, S100A5, S100A6, S100A3, S100A4, UBC, S100A2, FTL, TILAM, LINC01629,
MIR5188, FOSL1, SCHIP1, MIDN, TNRC18, SLC25A45, CCDC85B, TRAF4, PLXNB1, PLEC, IRF2BP2, FIBP, ATAD1, ATP5F1D, PLXNB2, TMEM250, SLC12A4, CBARP, SGCA, PLCD3, ACBD4, HEXIM1, ABALON, ITGA3, PLK2,
TONSL-AS1, TONSL, TMA7, MIR6893, CCDC51, NAB2, GADD45A, SERPINE1, DHRS3, TLCD1, GPC1, CIAO2B, CES2, RNU6-430P, SNORD38A, MED4-AS1, NEMP1, RNU5E-6P, VPS28, CTSW, RRAD, RAP2B, NEK8, AHNAK, MIR4674,
NALT1, EDN2, GPAA1, RNU1-88P, NOTCH1, CAPN2, CCN1, SNORD46, LNCTAM34A, MIR6827, MIR6847, BCL2L1, EXOSC4, LINC00184, AXL, SNORD55, CIRBP, DDAH1, UPK2, GDNF-AS1, CHD9, MDS2, BCL9L, CYC1, SNORD4B,
NDUFAF8, TEPSIN, GDNF, ACBD6, RPS8, SNORD42A, IER5, MIR6747, NACC2, SESN2, PTEN, RHOC, MDM4, KLLN, SNORD4A, COL7A1, EFEMP2, MIR1204, EEF1G, RPLP2, PIDD1, RPS19, PVT1, LRRC45, RRM2B,
SNORA52, CENPX, TNFRSF10B, UBR5-DT, ATRIP, MIR6787, SNORD42B, SLC16A3, MRPS23, MIR4492, DDB2, MIR6797, MIR23A, HEXIM2, MAF1, MIR27A, C11orf68, CD79A, TKT, RAC3, LINC01451, MMP14, DRAP1, MIR24-2, RN7SL78P,
NRP2, IRF2BPL, ACTN1, ACTN1-DT, RN7SL356P, ARHGEF1, DCXR, GPS1, RPL23A, RN7SL688P, SHC1, CDH16, CKS1B, LINC00475, RFNG, LINC02213, MIR4258, LINC02875, GNAI1, TBX2-AS1, PNPLA2, PCNA, SLC39A4, CDS2, RNA5SP45,
TMEM230, RAB34, BTG2, LRP1, BTG2-DT, NANOS3, FLAD1, CIC, SLC25A22, STK17A, LINC02288, LCAT, CFL1, ID3, DPEP3, KRT80, MICALL1, WDR97, MICAL2, WDR6, TGFBI, PANO1, RPS27L, NIBAN2, PPP1R9B,
MIR6875, SHARPIN, DUS1L, TBX2, TRIP6, CYGB, PGPEP1, EFNB3, ZNF213, MALAT1, AEN, HNRNPUL1, AMOTL2, FOXN3-AS1, CRACR2B, ATP5IF1, MIR8085, ZMAT3, ZNF213-AS1, MIR205HG, LENEP, BCL3, GAS6-AS1, TRIAP1, GATC,
FAT1, MAPK11, CDC42BPG, SSBP4, CIRBP-AS1, MAP4K4, TUT1, PPM1J, RNF224, SFN, GAS6, DYRK3, ZBTB7B, CYSRT1, GAS6-DT, SACK1C, MUS81, INAFM2, BHLHE40-AS1, ENC1, UQCRC1, RIN1, LINC02310, CCR7, CCDC57,
OSM, CPSF1, VWCE, ZFTRAF1, NDST1-AS1, RNA5SP392, FIZ1, NDST1, YBX3, FBXL18, RNU7-1, PPP4R3A, C12orf57, SNHG16, RNU2-31P, KIFC2, PYGO2, MIR149, HEXB, SLC34A3, ZNF865, TBC1D22B, HROB, BHLHE40, SRRT,
AP1S1, RNF208, PUS1, STAT6, DLEU1-AS1, STEAP3, SNORD1C, TMEM217, SDC4, MRPL52, MIR711, SLC7A7, CD151, PTPN6, ZNF524, ERF, REV3L, HSF1, HS1BP3-IT1, BOP1, LINC01819, TRAF3IP2-AS1, MIR6848, SPMIP9, DNAJC8,
ID1, RN7SL446P, IP6K3, MRPL27, EME1, MIR425, RHBDL1, OPLAH, ZFP36L1, NDUFAF3, STUB1, DNAJB2, MIR191, TRANK1, SNORD1B, DCP1B, CCDC9B, CEP131, TUBA4A, CPEB2-DT, RNU6-131P, LINC02069, TAFA3, CPEB2, SNORD1A,
IER2, STX10, MTA2, RCC2, TENT5A, SNAP47-AS1, LY6D, JMJD8, LGALS7B, MIR3193, RNU6-1248P, TP53TG1, MIR205, MED4, OSBPL3, JMJD4, P4HTM, CROT, MRPL49, MIR619, MIR6808, LINC02004, ORAI3, FAU, HSP90AB1,
PTPRU, RNU6ATAC4P, ZNF580, XPC, LSM3, ZNF784, PSMB10, ZNF581, GRAMD2A, KCNN4, HGFAC, DALRD3, CEND1, SNORA57, CSKMT, C11orf98, DENND6B, MGRN1, PHPT1, SARS1, RN7SL850P, FAM174B, PANK2, TRIM41, MIR4638,
MAMDC4, ASB16, RHOT2, HDAC5, BRMS1, DVL1, UQCC3, ZNHIT2, RNU6-900P, TUBB4B, GADD45B, COX6A1, MIR1908, PGF, CCDC106, UBE2J2, MIR34AHG, TAS1R3, SLC12A9-AS1, LRP10, SOCS3, LINC01411, MIR330, LBHD1, RNU6-927P,
TUBB6, GRINA, LINC01786, DUS2, MOV10, FAM174C, SYT8, FOSL2, MSGN1, PTMA, VENTX, PIK3C2B, LINC01698, DHDH, ANKRD11, RNU6-242P, DUSP7, UBALD1, EGFLAM-AS1, HAAO, RNU6-170P, RNU6-140P, SCNN1D, DENND2D, PLAU,
PROCA1, PADI4, MIR202, MTHFD1L, SPG7, SNAP47, MIR4254, MIR3972, ABHD14A-ACY1, ZNF205, MIR202HG, MECR, WDR24, PCBP4, SACK1C-AS1, PUSL1, MIR6727, RNU6-855P, ARID3A, SLC30A1, ACAP3, INTS11, NINJ1, CPTP, NUAK2,
MXRA8, B4GAT1, EIF6, ZBED11, FBXL5, PRAG1, MIR143, PDXK, POLR2L, ASB16-AS1, PBXIP1, C1QTNF12, GSK3A, TMUB2, UTF1, ABHD14A, MIR7-2, AURKAIP1, TSPAN4, EML2-AS1, MAPK12, MIR145, MIR6784, TRMT112, PRDX5,
PRR14, NDOR1, GYS1, TMEM203, LGALS7, S100A10, SEMA3B-AS1, MIR6751, SEMA3B, DTWD1, MIR6726, FBRS, RUVBL2, FAM227B, SMAD3, RANGAP1, NCOR2, MIR4647, ADGRB2, TM7SF2, DGAT1, PSMD3, PURPL, LINC01353, PIM3,
MIR4653, OGFOD2, INTS5, LAMA5, TNFRSF1A, PDLIM1, RNU6-573P, PKM, GSN-AS1, CD248, FHL2, MIR1244-1, TNNI2, TTC31, ATN1, TPRN, PRCD, LINC01775, STEAP3-AS1, CCDC142, RNA5SP200, TM9SF1, ZNF561, ARHGDIA, TBL3,
ZNF561-AS1, MIR153-1, GPR87, NFKBIA, ESRRA, AADACL4, MIR6849, UBXN1, NEDD8-MDP1, AJM1, GMPR2, RBM14-RBM4, NEDD8, RBM14, RPL39L, FOXF1, CBLC, VIM-AS1, NOXO1, GFER, MIR1234, FENDRR, SERTAD1, ALDH3A1, RNU6-487P,
TMEM89, PACSIN3, IPO4, LINC02874, SETD1A, BORCS6, CHMP4A, LINC00592, PTMS, RN7SL391P, FOXH1, MDP1, RAD51C, ATG16L2, ACY1, ABHD14B, SYVN1, MIR6821, TRIM7, TEX14, CIMIP2A, TRAJ7, RPS21, MIR6803, TSSK4,
MAP2K3, EIF2D, MIR6515, ULK1, CHI3L2, RNU4-39P, WDR43, MIR4673, LTBP2, RNU6-254P, GNG4, FEM1B, SLC35B2, ROM1, MRPL53, PPRC1, EPHB4, KDM6B, SYNGR3, TRAJ6, CATSPERZ, TMEM14C, KRTAP10-6, KRTAP10-4, VIM,
LINC01260, MIR6872, TRAJ5, HOXB5, TINF2, KCTD11, GANAB, MLF2, EML3, CTRL, RNU6-384P, SLC12A9, ACTG1, SMG9, PPP1R16A, RABGGTA, THAP9, ASPSCR1, MIR6846, NECTIN4, EML2, MIR200CHG, MIR181C, TRAJ4, THAP9-AS1,
CALR, SRRD, PHGR1, HPS4, MOGS, PHACTR4, FSCN2, TRAJ3, TP53INP1, MIR181D, C8orf58, KISS1R, MIR200C, TMEM88, ELK3, SEC31A, TRAJ2, SEMA4A, TRAJ9, KLHDC9, RNU2-37P, MIR6887, AGRN, LINC00482, SRSF8,
RUVBL1-AS1, FTH1, RNF151, EPN3, TMEM95, TRAJ1, TGM1, RAD23A, SNX5, ATP1B2, CALML6, MGME1, MIR141, ARHGEF19-AS1, MIR30C2, GPX1, FLNA, SERTAD2, FADS1, TNFRSF10C, MXRA7, LINC01303, UCN2, CAPN12, ADA,
DRAM1, MIR1179, LDB1, SYTL1, ISG20, ACAP1, IGFBP7-AS1, MIR4530, TSPAN14, RNVU1-34, AURKB, STPG3, TRAC, MRPL24, IGFBP7, ZFP36, TMBIM1, DEAF1, PLEKHG2, MIR4774, AKR1A1, PPP6R1, P4HB, SCRT1, PTK2,
NEURL4, MIR2116, TUBA4B, CYB5D1, SNORA78, NFKBIE, ACTB, MIR6802, RNY4P36, CLBA1, ZNF81, SNHG9, BLOC1S2, ANXA2, PRCC, LMNB2, MIR4420, CSNK1D, FAM162A, RPS2, RNU6-1183P, RNU1-52P, TMEM52, SRSF9, GAPDH,
RN7SL657P, DYNLL1, MIR939, HAGH, CCNL2, LINC01707, TMEM253, FXYD3, PPM1D, PDLIM7, MRPL20, FAHD1, WBP1, GASAL1, SLC27A4, CAMK2G, TNS4, U2AF2, CCAR2, UFSP1, AHNAK2, TRIM22, LBX2-AS1, DOK3, CPA1,
KRTAP10-7, LINC00887, TMEM107, SFSWAP, STPG3-AS1, ANKRD33B, DDX41, LBX2, MIR603, LINC02332, LSMEM2, ANAPC11, PDGFRB, MIX23, GARIN4, PPP1R14B, RN7SL236P, H4C2, SPATA20, ALYREF, VOPP1, BIRC8, MRPL12, BMP1, PFKFB4,
B3GAT3, TRAJ10, ZMIZ1, GNB1L, IMPDH2, RTL10, TMEM151B, DMRTC2, GPR137, HOXB3, LINC02580, LYPD4, HOXB6, PLCB3, R3HDM4, LYNX1-SLURP2, ADM2, HOXB4, MIR10A, SBF1, SYS1, HHAT, LINC02099, H3C2, MINCR,
ARL6IP4, ZNF79, HPN-AS1, LINC00316, FBXL15, NELFB, EDF1, SNORA64, LINC00589, LINC00304, RNU6-1128P, GSE1, ZMIZ1-AS1, FOXL1, INO80B-WBP1, SPR, KCNK4, INO80B, RN7SL750P, LYNX1, H2AC4, IGFL2, CEL, OR52K2, SLC25A10,
FKBP2, LINC01273, EDC4, FST, MIR6867, TRAJ11, FBXL19-AS1, SNORD118, OST4, SCARNA12, PSD, LGI3, SFTPC, ARHGAP30, FBXL19, METTL27, SNORA10, AARS2, RNU6-48P, WDR74, RNU2-2, RASA3, LINC00324, PRDM1, PLEKHG6,
MYEOV, FARSA, TP53I3, CES3, RNA5SP474, AJUBA, BAD, NPB, INKA2-AS1, EMD, CPNE7, LAG3, MIR21, FAM228B, RN7SL636P, SF3B6, RN7SL513P, SLC33A2, TPX2, KITLG, MAFK, SYS1-DBNDD2, PCGF1, HM13-AS1, ZNF668,
ZNF646, TNNI1, MIR6745, PI4K2A, TRAJ12, MIOX, SCAMP1-AS1, GADD45GIP1, TREX1, FAM221B, SCAMP1, MEX3B, EMILIN1, LINC01132, MIR5787, CCND1, ZNRD2, ZNRD2-DT, HDAC10, VAMP2, LINC01586, REEP4, CFAP144, FSCN1, STAT3,
TMEM222, FAM89B, MIR4323, ITGAM, ZNF696, PER1, RUNX3, AHCY, SLC38A10, TRUB2, AGBL5-IT1, SCARNA10, FGF2, IQCJ-SCHIP1-AS1, LZTS2, FADS2, RNU6-993P, TXN2, CCDST, EPPK1, NARF-IT1, ELFN2, SAC3D1, SLC7A6, COL9A3,
COQ4, TMEM258, FASN, NME1-NME2, RNA5SP478, NME1, CYTH1, FEN1, MIR4316, IFRD2, SNORD68, SNORD92, MIR611, ABCB9, LAMA5-AS1, PDGFA, LINC02051, TAB3-AS1, GPR62, GPT, RN7SL499P, DRC5, DVL3, STARD10, GNAI2,
ATXN7L3, F2R, TRIM8, LRRN4CL, REC8, RN7SL836P, CCDC97, TRAJ13, ISG20L2, STX5, GLB1L, AKAP6, STK16, SAE1, RNU1-117P, ARID1A, UNK, ZC3H4, ARAP1, PSTPIP2, EXOC2, MIR4738, RPL13, LIMK2, ZNF517,
RECQL4, TMEM91, METTL25B, RNU1-108P, H3-3B, LRRC14, CACNA1C-IT1, RPS19BP1, TTYH3, ZNF598, SCX, TM7SF3, NPW, TLX2, EHBP1L1, JMJD6, METTL23, MMP24OS, IGF2BP2-AS1, PDK2, SNORD17, RN7SL341P, SYNC, RHOD, SNHG11,
NFKB2, SNORD96A, LINC01460, H4C1, CAVIN1, PEDS1, VPS72, WDR4, KRTAP10-5, STARD4-AS1, PEDS1-UBE2V1, NDUFV3, SNORA71E, CCNG1, AMPD3, PRR5-ARHGAP8, S1PR4, LGALS4, ADM, PHB2, TRAJ14, ARL6IP6, CENPT, SNORA60, ZFP36L2,
LAPTM5, EMG1, MIR6786, PGS1, ADCY9, UNC5B-AS1, PRPF40A, IGFBP5, GML, PADI3, HS1BP3, NUTF2, BCL10, PMVK, MIR6804, ZNF436, IGFL3, RN7SL34P, RNU6-945P, LINC01126, ATF4, SNORD95, NAA80, MAPK8IP3, HYAL3,
STARD4, TGS1, LINC01962, CARMN, AGBL5-AS1, LINC02212, NEURL1B, TMEM68, B3GALT6, TMEM105, GATD1, SNORD37, EDA2R, ZNF436-AS1, ARMC5, FER1L6, TGFB1, CDR2L, ENO2, MCC, TMEM183A, RNU6-507P, DISP2, HES2, SLC52A2,
SDF4, ZNF219, DHRS2, ESPN, NDUFB10, PLCB2, IMP3, CHIT1, H3C1, MIR6877, INPP5B, PDGFRA, FBXL16, RNU6-450P, LINC01800, LRRC59, HINT2, CDC50A, SNORD83B, CATSPERQ, GPC6, ZDHHC5, ITPA, SNORD83A, RAB3A,
IZUMO4, AVPI1, FARSA-AS1, ANKRD2, ESYT2, CSRP1, MYO3B, LINC02138, RN7SL619P, MIR6883, SSH1, LUC7L2, LINC02079, TUBGCP6, CLEC3A, ARFGAP2, ISYNA1, SRA1, MIR30A, SNX33, FMC1-LUC7L2, FMC1, MOB3A, TIMM21, CEBPB,
TOB2, TMEM8B, RPL8, EEF2, FOXC2-AS1, VEGFB, TMEM86B, LINC02139, POLH, ACTA2, MRPL58, LINC01348, XPO5, CEBPB-AS1, MIR193B, ACOT7, LINC01522, NARF-AS1, SF3A3, RTN4RL1, ADCK5, RNU2-23P, EPM2AIP1, NOTUM, SEC61A1,
OGFR-AS1, CERS5, TUSC2, MIR6850, TRIB1, FOXC2, MLLT11, MLH1, ZC3H7B, IRF9, DQX1, DPH1, TEAD3, DUSP1, AP2M1, FBXO15, PMAIP1, FAS, CATSPERG, SNORD43, CCDC88B, DNAH2, VGF, LINC00656, WDR90,
RNU6-510P, ZNF579, ICAM4, GNA13, PRX, PIP5K1A, TIRAP, PANK1, OGFR, RN7SL219P, HEXD, SMPD5, MIR6889, FOXK2, OGFOD3, RNU6-520P, SNORD22, WRAP73, HYAL2, MIR589, ANKRD13B, NHLH2, RNU6-1262P, MRPL55, SEMA3F-AS1,
PCYT2, C1orf35, MIR193BHG, H2BC3, TRAJ16, RHOA-IT1, TP73, MRM2, SLC29A1, ELL, NUDT1, ANKRD65, DAO, GPS2, UTP3, C10orf55, SNORD30, MIR6513, RBM4, DAND5, AMOTL1, PDLIM2, ADGRB1, LSP1, RNA5SP383,
TMOD4, MAD1L1, ZBED8L, PRR19, PLEKHF1, ZNF655, SPAG8, NRBP2, EHD2, PLXNA1, UBA5, SNORD53, SPATA2L, LURAP1, ATF3, RPL29, SKI, RPL3, GPSM1, TIGD3, RARA, LBX1-AS1, GABARAP, UTP11, RNU7-149P,
MIR4740, LBX1, MIR365A, SNORD28, TRIP10, MCHR1, RNU6-279P, KHK, RTP1, ZNF692, GPR108, CSNK1E, HDGF, CSF1R, BCAR1, PRSS53, SNORD27, CEP68, MIR6824, H1-1, SEMA3F, RNU6-416P, PHF23, RPL3L, SNORD53B,
H3C3, IL1A, MIR193A, SNORD26, ARL16, TFIP11, SNHG17, ACHE, GLI4, SNORD25, RN7SL600P, RN7SL473P, PRPSAP1, ZNF335, ZNF689, PRR34, HOXB8, FBXL6, LINC02454, SNHG1, TMEM270, HGS, NDRG2, RNF187, THAP11,
MIRLET7BHG, MIR6791, RNU6-784P, STK40, PRR34-AS1, REM2, HTRA2, SLC3A2, FHL3, LINC00474, TCERG1L-AS1, LRRC24, DNAJC4, RASSF1-AS1, MIR7155, SPATA18, CYP2S1, DDRGK1, TGFB1I1, RN7SL121P, KMT5B, TSSC4, NDUFS7, CLN6, DCAF17,
IL17B, MSL1, SRSF3, LRP1-AS, LINC01970, HMGA2, MAFG, MILIP, ARHGEF40, LINC02547, RNY4P37, MYCBPAP, MIR4292, CCM2, MIR3186, RN7SL44P, ICAM5, RNF185-AS1, MIR6088, AUP1, H3C4, RNU4ATAC13P, RNU6-118P, LMF2, OVCA2,
LTBP3, DDX20, MYH9, TMEM80, H2AC7, CDKN2C, MIR3619, CSRNP1, H2BC7, H2BC11, ARHGAP26-IT1, FGFR2, H2AC11, PAFAH1B3, FAF1, NAV2-AS2, RN7SL635P, ASB1, KDM4B, ANKK1, SIRT7, RAPGEFL1, MIR3620, ESYT1, ZC3H10,
LINC00315, CITED4, MIR7112, USP4, QRFP, GIT1, E2F7, METTL8, NCAPH2, MIR5003, KCNJ12, GAMT, MIR6822, NME2, ADRM1, RNU6-13P, MSL2, RASA3-IT1, RUFY3, HSPG2, ABCB6, RNU6-25P, SCYL1, TRAJ17, MTBP,
MRPL13, HYAL1
